WDR89 (Homo sapiens): relations recorded in curated interaction databases

WDR89 interacts with ANKRD49 (BioGRID) [PMID 33961781]; APOBEC3C (BioGRID) [PMID 33961781]; APP (BioGRID) [PMID 21832049]; BYSL (BioGRID) [PMID 26344197]; CCT2 (BioGRID) [PMID 33961781]; CCT3 (BioGRID) [PMID 33961781]; DDX55 (BioGRID) [PMID 33961781]; ESR1 (IntAct/BioGRID) [PMID 31527615]; ESR2 (BioGRID) [PMID 29509190]; FGFBP1 (BioGRID) [PMID 33961781]; H4C1 (BioGRID) [PMID 30804502]; H4C11 (BioGRID) [PMID 30804502]; H4C12 (BioGRID) [PMID 30804502]; H4C13 (BioGRID) [PMID 30804502]; H4C14 (BioGRID) [PMID 30804502]; H4C15 (BioGRID) [PMID 30804502]; H4C16 (BioGRID) [PMID 30804502]; H4C2 (BioGRID) [PMID 30804502]; H4C3 (BioGRID) [PMID 30804502]; H4C4 (BioGRID) [PMID 30804502]; H4C5 (BioGRID) [PMID 30804502]; H4C6 (BioGRID) [PMID 30804502]; H4C8 (BioGRID) [PMID 30804502]; H4C9 (BioGRID) [PMID 30804502]; HMGA1 (BioGRID) [PMID 33961781].
WDR89 interacts with IGHMBP2 (IntAct/BioGRID) [PMID 28514442, 33961781]; ILF3 (BioGRID) [PMID 33961781]; MAGEB2 (BioGRID) [PMID 33961781]; MYZAP (IntAct/BioGRID/HPRD) [PMID 16169070]; NOL8 (IntAct/BioGRID) [PMID 28514442, 33961781]; PDCL3 (BioGRID) [PMID 33961781]; PHYHIP (IntAct/BioGRID/HPRD) [PMID 16169070]; PIGF (BioGRID) [PMID 33961781]; PLEKHA4 (BioGRID) [PMID 31091453]; POLR2M (IntAct/BioGRID/HPRD) [PMID 16169070]; POLR3F (IntAct/BioGRID/HPRD) [PMID 16169070]; RPL10A (IntAct/BioGRID) [PMID 26186194, 28514442, 33961781]; RPL13A (BioGRID) [PMID 33961781]; RPL22 (BioGRID) [PMID 33961781]; RPL3 (BioGRID) [PMID 33961781]; SIGLEC7 (IntAct/BioGRID) [PMID 28514442, 33961781]; SOCS6 (BioGRID) [PMID 21988832]; TFPI2 (BioGRID) [PMID 33961781]; URB2 (BioGRID) [PMID 33961781]; WWP2 (BioGRID) [PMID 31048545]; XPO1 (BioGRID) [PMID 26673895].